Organism: Macaca mulatta
Source: Gene Ontology annotations
Aspect: biological process
Evidence codes: IEA electronic annotation

Genes annotated directly (1):
- NLRP1 (NLR family pyrin domain containing 1): involved in, IEA

GO term: NLRP1 inflammasome complex assembly
The aggregation, arrangement and bonding together of a set of components to form a NLRP1 inflammasome complex.
Identifier: GO:1904784
Synonyms: NALP1 inflammasome complex assembly; NALP1 inflammasome complex formation; NLRP1 inflammasome complex formation
Parent terms: is a canonical inflammasome complex assembly
